Organism: Mus musculus
Source: miEAA, miRTarBase mature

microRNAs (12):
- mmu-miR-1190
- mmu-miR-149-5p
- mmu-miR-188-5p
- mmu-miR-1933-3p
- mmu-miR-3059-5p
- mmu-miR-3066-5p
- mmu-miR-329-3p
- mmu-miR-362-3p
- mmu-miR-380-5p
- mmu-miR-466i-3p
- mmu-miR-470-5p
- mmu-miR-5101

microRNA set: 2900026A02Rik
